Organism: Homo sapiens
Source: Harmonizome dataset TISSUES Text-mining Tissue Protein Expression Evidence Scores
Set type: tissue
Association: protein-tissue associations from automated text-mining of biomedical literature
Measurement: association by text-mining

Genes (166):
KRT15 KRT3 LGR5 ABCG2 KRT14 LRIG1 CD200 LGR6 PROM1 PHLDA1 PAX6 SOX2 KRT1 BMI1 DCLK1 FGF10 ARHGEF1 MAP3K4 KRT6A CDH2 ITGA6 NGFR NES NOTCH1 CDH1
NID2 LRIG2 TMEFF1 LRIG3 TP53 FOXN1 SHH APBA2 LEF1 CD34 NANOG SPRY1 S100A3 MATN4 MXD1 MATN2 S100A6 CD24 C3orf18 ARID5B ITM2A KRT38 KRT8 PITX2 LHX2
KRT5 LORICRIN FLG ESRP1 LPP RREB1 KRT19 GJA1 SOSTDC1 NCOR1 SCRIB SOX13 FERMT1 S100A4 ATOH1 BNC1 ITGB1 FGF7 DKK4 BMPER NTN4 GLI1 FZD7 PCNA SYVN1
GATA6 SOX9 DSTN CDKN2A AMELY TRAF4 FGF1 AXIN2 FGF9 FOXA1 AMELX PLXND1 SPRY4 SPON1 TP63 LGR4 JAG1 KRT10 FST BMP4 AXIN1 CD44 THY1 COL4A1 TFRC
NR2E3 DUSP5 HBA1 HBA2 MMP11 MIR203A WNT5B HNF4A FICD TBX18 EFNB3 CHGA SFRP5 KRT12 DEFA5 SOX10 SLC34A1 DLK1 SMAD4 ACTG2 WNT1 HDGF CTBS KRT75 SLC25A3
TP73 ZEB1 CCN4 SPRY2 ABCA3 DICER1 SPDEF WNT3 TGFB1 FGFR3 BCL11B UPK3A DCT SOX4 KRT17 EMP1 SMAD2 MUC5B PDCD1LG2 NOG DCC CRYGS PDGFRB E2F3 SP1
VDR MEIS1 NTRK1 KRT13 SOX1 PTCH1 DKK3 IFITM1 CD9 CSN1S1 TRIAP1 FUT3 MTOR KLF4 CNTF ST14

Set: epithelial stem cell
Epithelial stem cells in the lining of the digestive tract occur in deep crypts and give rise to several cell types: absorptive cells, goblet cells, paneth cells, and enteroendocrine cells. (BRENDA Tissue and Enzyme Source Ontology, BTO_0005096)
